Organism: Homo sapiens
Source: Harmonizome dataset CTD Gene-Disease Associations
Set type: disease
Association: gene-disease associations by manual literature curation
Measurement: association by literature curation

Genes (53):
SLC22A7, UGT1A1, CYP2C9, UGT1A3, TNF, PTGS2, UGT2B7, SLC22A11, IL6, SLC22A9, ALB, UGT1A10, PTGS1, IL1B, SELL, NGFR, AKR1C3, AKR1C1, UGT1A8, SLC22A6, AKR1C2, PPARG, REN, LEP, UGT1A7,
IL10, CXCL10, CYP1A1, FOS, PPARA, TGFB1, UGT1A6, TIMP2, RELA, IL4, VEGFA, CCND1, HPGD, NOS2, SLCO2A1, GSTP1, IFNG, GSTM1, CYP3A4, CCL2, IL1A, MMP9, MPO, CCL3, UGT1A9,
DDIT3, POMC, CYP1B1

Gene list: Kidney Papillary Necrosis
Link: http://ctdbase.org/detail.go?type=disease&acc=MESH:D007681
